Gene set: Levonorgestrel
Species: Homo sapiens
Database: Harmonizome dataset CTD Gene-Chemical Interactions
Description: A 17beta-hydroxy steroid that has formula C21H28O2. (Chemical Entities of Biological Interest Ontology, CHEBI_6443)
Link: http://ctdbase.org/detail.go?type=chem&acc=D016912
Set type: chemical
Association: gene-chemical associations by manual literature curation
Measurement: association by literature curation

Genes (37):
AGT, AKR1C3, ALPL, APOB, AR, BCL2, BGLAP, C4BPB, CAT, CRP, F5, F7, F8, FGA, FGB, FGG, FSHB, GABRG2, GAS6, GH1, IGF1, LDLR, LHB, MKI67, PGR,
PLAT, PLG, PON1, PROC, PROS1, SERPINA5, SERPINC1, SERPINE1, SHBG, TNF, VCAM1, VDR
